Gene list: orc1
Organism: Homo sapiens
Source: Harmonizome dataset GeneRIF Biological Term Annotations
Set type: biological term
Association: gene-biological term associations from literature-supported statements describing functions of genes
Measurement: association by literature curation
origin recognition complex, subunit 1. The origin recognition complex (ORC) is a highly conserved six subunits protein complex essential for the initiation of the DNA replication in eukaryotic cells. Studies in yeast demonstrated that ORC binds specifically to origins of replication and serves as a platform for the assembly of additional initiation factors such as Cdc6 and Mcm proteins. The protein encoded by this gene is the largest subunit of the ORC complex. While other ORC subunits are stable throughout the cell cycle, the levels of this protein vary during the cell cycle, which has been shown to be controlled by ubiquitin-mediated proteolysis after initiation of DNA replication. This protein is found to be selectively phosphorylated during mitosis. It is also reported to interact with MYST histone acetyltransferase 2 (MyST2/HBO1), a protein involved in control of transcription silencing. Alternatively spliced transcript variants encoding different isoforms have been found for this gene. [provided by RefSeq, Jun 2010] (NCBI Entrez Gene Database, 4998)

Genes (11):
- KAT7 (lysine acetyltransferase 7)
- E2F1 (E2F transcription factor 1)
- ORC2 (origin recognition complex subunit 2)
- SLC25A2 (solute carrier family 25 member 2)
- RB1 (RB transcriptional corepressor 1)
- SLC25A15 (solute carrier family 25 member 15)
- ORC1 (origin recognition complex subunit 1)
- RBX1 (ring-box 1)
- CDC6 (cell division cycle 6)
- CDT1 (chromatin licensing and DNA replication factor 1)
- MCM3 (minichromosome maintenance complex component 3)
